Relations of Homo sapiens SPSB4 in curated interaction databases, through Pathway Commons

SPSB4 interacts with ACSM3 (BioGRID) [PMID 33961781]; ADAM10 (BioGRID) [PMID 33961781]; AGO3 (BioGRID) [PMID 33961781]; AMBRA1 (BioGRID) [PMID 33961781]; ANAPC16 (BioGRID) [PMID 33961781]; ANKMY2 (BioGRID) [PMID 33961781]; ARHGEF10 (BioGRID) [PMID 33961781]; ARHGEF2 (BioGRID) [PMID 33961781]; ARIH2 (BioGRID) [PMID 33961781]; BNIP3L (BioGRID) [PMID 33961781]; BTAF1 (BioGRID) [PMID 33961781]; CCDC85C (BioGRID) [PMID 33961781]; CD9 (BioGRID) [PMID 33961781]; CDC16 (BioGRID) [PMID 33961781]; CDH2 (BioGRID) [PMID 33961781]; CDSN (BioGRID) [PMID 33961781]; CELSR1 (BioGRID) [PMID 33961781]; CELSR2 (BioGRID) [PMID 33961781]; CELSR3 (BioGRID) [PMID 33961781]; CHCHD6 (BioGRID) [PMID 33961781]; CNST (BioGRID) [PMID 33961781]; COIL (BioGRID) [PMID 33961781]; CPM (BioGRID) [PMID 33961781]; CTNNB1 (BioGRID) [PMID 33961781]; CUL4B (BioGRID) [PMID 33961781].
SPSB4 interacts with CUL5 (IntAct/BioGRID) [PMID 15601820, 28514442, 28931592, 33961781]; DCHS1 (BioGRID) [PMID 33961781]; DDA1 (BioGRID) [PMID 33961781]; DDX4 (BioGRID) [PMID 20561531]; DOCK1 (BioGRID) [PMID 33961781]; DOCK5 (BioGRID) [PMID 33961781]; DSG2 (BioGRID) [PMID 33961781]; ELOB (IntAct/BioGRID) [PMID 15601820, 28931592, 33961781]; ELOC (IntAct/BioGRID) [PMID 15601820, 19159283, 21199876, 28931592, 33961781]; EPHB1 (BioGRID) [PMID 33961781]; EPHB2 (BioGRID) [PMID 28931592, 33961781]; FANCI (BioGRID) [PMID 33961781]; FAT1 (BioGRID) [PMID 33961781]; FAT3 (BioGRID) [PMID 33961781]; FAT4 (BioGRID) [PMID 33961781]; FBXO5 (BioGRID) [PMID 33961781]; FZR1 (BioGRID) [PMID 33961781]; HERPUD1 (BioGRID) [PMID 33961781]; HEY1 (BioGRID) [PMID 33961781]; IMMT (BioGRID) [PMID 33961781]; ITIH2 (BioGRID) [PMID 33961781]; JUP (BioGRID) [PMID 33961781]; KCTD3 (BioGRID) [PMID 33961781]; KIF1A (BioGRID) [PMID 33961781]; KIF5A (BioGRID) [PMID 33961781].
SPSB4 interacts with KLC1 (BioGRID) [PMID 33961781]; KLC2 (BioGRID) [PMID 33961781]; LHPP (BioGRID) [PMID 33961781]; LRIG1 (BioGRID) [PMID 33961781]; LRIG2 (BioGRID) [PMID 33961781]; LRIG3 (BioGRID) [PMID 33961781]; LRRC40 (BioGRID) [PMID 33961781]; MAGED4 (BioGRID) [PMID 33961781]; MAGED4B (BioGRID) [PMID 33961781]; MAPRE2 (BioGRID) [PMID 33961781]; MARCHF6 (BioGRID) [PMID 33961781]; MET (BioGRID) [PMID 15713673]; MTX3 (BioGRID) [PMID 33961781]; NDUFA10 (BioGRID) [PMID 33961781]; NGRN (BioGRID) [PMID 33961781]; NMT1 (BioGRID) [PMID 33961781]; NOS2 (BioGRID) [PMID 20603330, 21199876]; NR1D1 (BioGRID) [PMID 31607207, 33961781]; NUP54 (BioGRID) [PMID 33961781]; NUP58 (BioGRID) [PMID 33961781]; PARG (BioGRID) [PMID 33961781]; PAWR (IntAct/BioGRID) [PMID 20561531, 33961781]; PCDH1 (BioGRID) [PMID 33961781]; PCDH10 (BioGRID) [PMID 33961781]; PCDH17 (BioGRID) [PMID 33961781].
SPSB4 interacts with PCDH18 (BioGRID) [PMID 33961781]; PCDH19 (BioGRID) [PMID 33961781]; PCDH20 (BioGRID) [PMID 33961781]; PCDH7 (BioGRID) [PMID 33961781]; PCDH9 (BioGRID) [PMID 33961781]; PCDHGC3 (BioGRID) [PMID 33961781]; PCDHGC4 (BioGRID) [PMID 33961781]; PCSK5 (BioGRID) [PMID 33961781]; PEAK1 (BioGRID) [PMID 33961781]; PFKFB2 (BioGRID) [PMID 33961781]; PIGN (BioGRID) [PMID 33961781]; PIK3C3 (BioGRID) [PMID 33961781]; PIK3R4 (BioGRID) [PMID 33961781]; PJA1 (BioGRID) [PMID 33961781]; PJA2 (BioGRID) [PMID 33961781]; PPP1R13B (BioGRID) [PMID 33961781]; PTGFRN (BioGRID) [PMID 33961781]; PUM1 (BioGRID) [PMID 33961781]; PUM2 (BioGRID) [PMID 33961781]; RIGI (BioGRID) [PMID 32513696]; RNF185 (BioGRID) [PMID 33961781]; RNF220 (BioGRID) [PMID 33961781]; RNF7 (IntAct/BioGRID) [PMID 15601820, 28931592]; RPRD1A (BioGRID) [PMID 33961781]; RPS6KA5 (BioGRID) [PMID 33961781].
SPSB4 interacts with SACS (BioGRID) [PMID 33961781]; SAMM50 (BioGRID) [PMID 33961781]; SFXN1 (BioGRID) [PMID 33961781]; SFXN2 (BioGRID) [PMID 33961781]; SH2B1 (BioGRID) [PMID 33961781]; SHROOM3 (BioGRID) [PMID 33961781]; SIK2 (BioGRID) [PMID 33961781]; SIPA1L1 (BioGRID) [PMID 33961781]; SLBP (BioGRID) [PMID 33961781]; SPSB1 (BioGRID) [PMID 33961781]; SRPRA (BioGRID) [PMID 33961781]; SRPRB (BioGRID) [PMID 33961781]; STAT3 (BioGRID) [PMID 33961781]; TAX1BP1 (BioGRID) [PMID 33961781]; TBC1D5 (BioGRID) [PMID 33961781]; TCTN2 (BioGRID) [PMID 33961781]; TMEM259 (BioGRID) [PMID 33961781]; TTC1 (BioGRID) [PMID 33961781]; UBE4A (BioGRID) [PMID 33961781]; UBR1 (BioGRID) [PMID 33961781]; URB2 (BioGRID) [PMID 33961781]; USP24 (BioGRID) [PMID 33961781]; USP33 (BioGRID) [PMID 33961781]; VHL (IntAct) [PMID 32814053]; VSIG8 (BioGRID) [PMID 33961781].